# azurophil granule lumen

Organism: Homo sapiens
Source: Harmonizome dataset GO Cellular Component Annotations 2025
Set type: cellular component
Association: gene-cellular component associations from curated gene annotations
Measurement: association by literature curation

The volume enclosed by the membrane of an azurophil granule, a primary lysosomal granule found in neutrophil granulocytes that contains a wide range of hydrolytic enzymes and is released into the extracellular fluid. (Gene Ontology, GO_0035578)

Genes (90):
ACLY, ACTR10, ACTR2, ADA2, AGA, ANKRD44, ANXA2, ARHGAP45, ARSA, AZU1, BPI, C3, C6orf120, CAP1, CCT2, CCT8, CPPED1, CREG1, CTSA, CTSC, CTSG, CYB5R3, DEFA1, DEFA3, DNAJC3,
DPP7, DSN1, DYNC1H1, ELANE, FABP5, FAF2, FRK, FTL, FUCA1, FUCA2, GALNS, GCA, GDI2, GGH, GLB1, GM2A, GNS, GRN, GUSB, HEBP2, HEXB, HRNR, IMPDH1, IST1, LYZ,
MAN2B1, MAPK1, MNDA, MPO, NAPRT, NAT8, NHLRC3, NPC2, ORM2, PA2G4, PADI2, PLAC8, PRDX5, PRKCD, PRSS2, PRSS57, PRTN3, PSMD1, PTGES2, PYCARD, PYGB, RETN, RNASE2, RNASE3, RNASET2,
S100A7, SDCBP, SERPINA3, SERPINB3, STK11IP, TINAGL1, TOLLIP, TRAPPC1, TTR, TUBB, TUBB4B, TXNDC5, UNC13D, VAT1, VCP

Link: http://amigo.geneontology.org/amigo/term/GO:0035578
